Duane retraction syndrome
Xenopus laevis, Alliance of Genome Resources disease annotations

A strabismus characterized by a failure of cranial nerve VI (the abducens nerve) to develop normally, resulting in restriction or absence of abduction, adduction, or both, and narrowing of the palpebral fissure and retraction of the globe on attempted adduction.

Identifier: DOID:12557
Synonyms: acrorenoocular syndrome; acrorenoocular syndromes; co-contractive retraction syndrome; co-contractive retraction syndromes; DRS; Duane's syndrome
Parent terms: is a syndrome; is a strabismus; is a Hereditary Eye Diseases
Child terms with annotated genes: Duane retraction syndrome 2 (2); Duane retraction syndrome 3 (2); blepharophimosis, ptosis, and epicanthus inversus syndrome (2)
Evidence codes: IEA electronic annotation

Associated genes (2):
- sall4.L (spalt-like transcription factor 4 L homeolog): implicated via orthology, IEA based on SALL4 (Hsa)
- sall4.S (spalt-like transcription factor 4 S homeolog): implicated via orthology, IEA based on SALL4 (Hsa)

Further genes annotated to more specific terms (6):
chn1.L chn1.S foxl2.L foxl2.S mafb.L mafb.S
